Set: nitric
Species: Homo sapiens
Database: Harmonizome dataset GeneRIF Biological Term Annotations
Set type: biological term
Association: gene-biological term associations from literature-supported statements describing functions of genes
Measurement: association by literature curation

Genes (294):
CCT7, MTARC2, P2RY2, PCYT1A, PLK1, PPARD, SERPINH1, TFPI, MATN3, TNFSF10, DCN, TLR2, SLC6A4, PRKCI, FLT1, OPRM1, MYC, NSF, NOSTRIN, REN, ITGB3, PDZK1, TRPM7, ADORA2B, ZFP36,
GSTA4, NGFR, SP1, CXCL10, LDLR, SLC29A1, MTHFR, NPPA, CD47, EGLN1, SLC40A1, S100A1, XDH, PLA2G2A, THBS2, CALM1, CAMK2B, DNM1, ACLY, SLC10A1, CAPN1, CCKBR, PPARA, PIN1, ARF1,
LPA, CCL5, PRKDC, HLA-DRB1, VCAM1, DYNLL1, IDO1, STAT5B, ADRB2, RELA, ADRA2A, YWHAZ, PDE5A, MAFD2, CCL2, ADM, MMP12, HDAC1, MYCN, ADH5, GCG, BDKRB2, EEF1A1, MIR21, ADRM1,
VHL, ATF6, APP, SCG2, ABCG1, HBEGF, NGB, MIR214, IL10, TP73, IL12B, AGTR1, JUN, NPY, MAP3K5, CCL19, LIF, TH, KCNJ2, AGER, NUS1, EPO, HGF, SLC6A6, CXCL8,
ADIPOQ, CHEK1, SERPINC1, MIB1, PPARGC1A, GAPDH, TRIM32, PGF, IRS1, NHERF1, SH3GL2, NFKBIA, HMOX1, THBS1, DDAH1, CYGB, PRKN, ARG2, PSEN1, BCAT1, TGM2, COL18A1, BCAT2, BSG, IL1RN,
INS, CRP, ACE, NOTCH3, CAV1, CALR, IL6, GSTP1, NOX4, NMRAL1, SELE, SIRT1, ABCA1, NOS2, SH2B1, CHAT, HNF4A, MTARC1, PTGS2, NOS1, KLF6, STAT3, CPD, MMP1, APPL1,
GUCY1A1, MAPK14, NR3C1, TRPC6, ADRB3, MB, PPARG, GSTT2, CDK2, HIF1A, SIAH1, LDLRAP1, TRPC5, NEWENTRY, VASP, MMP13, CFH, AGAP1, TNF, CASP3, MUC1, SPP1, H2AX, ITPR1, ATP2A2,
SRC, MPO, GSTM2, NOA1, SLC7A2, SOD2, TP53, MDM2, ADORA1, LYRM9, EGFR, ILK, ALOX15, DMD, EPOR, IL18, ROCK1, KCNMA1, PTPN2, SOD1, NOS3, IRS2, EDN1, SERPINE1, IL1B,
ARHGEF7, GCH1, CDH5, MMP2, EIF2S1, CASP9, ELAVL1, FASLG, MMP9, ESR2, CBS, BAX, RAC1, WT1, MAPK1, MLF2, CDK5, COL1A1, SFTPB, ATP5PF, HDAC2, PKD2, CXCR4, GAL, PEPD,
PRKG1, PIK3CA, VWF, HLA-DRA, DNM1L, RUNX1T1, FOXO3, LEP, PLAT, FGB, AGT, CALCA, CP, PLAUR, ARG1, APEX1, THBD, TBCB, ESR1, VEGFA, KCNN4, RLN2, GSTA1, CCL4, IFNG,
KDR, ABCB1, STAT5A, SFTPA1, GSDMB, F3, VAC14, ACE2, CHGA, IFNB1, RPL39, BCL2, TIAM1, IGF1, TGFB1, ASS1, NOSIP, AICDA, SMPD1, GUCY1A2, TRIB3, COX4I1, HSP90AA1, IL13, S100B,
GABRR1, SLC7A1, APOE, CREB1, CTNNB1, FAS, CDK5RAP3, MYD88, AGTR2, MAPK3, NFKB1, DDIT3, GSK3B, CD55, NOS1AP, HMGB1, PARP1, PLAU, MST1R
